GO term: negative regulation of conjugation with cellular fusion
Species: Schizosaccharomyces pombe
Database: Gene Ontology annotations
Description: Any process that decreases the rate or frequency of conjugation with cellular fusion.
Identifier: GO:0031138
Synonyms: down regulation of conjugation with cellular fusion; down-regulation of conjugation with cellular fusion; downregulation of conjugation with cellular fusion
Parent terms: is a regulation of conjugation with cellular fusion; is a negative regulation of reproductive process
Regulates: negatively regulates conjugation with cellular fusion
Child terms with annotated genes: negative regulation of conjugation with zygote (3)
Aspect: biological process
Evidence codes: IEA electronic annotation; IGI genetic interaction; IMP mutant phenotype

Genes annotated directly (23):
- pac2 (cAMP-independent regulatory protein Pac2): involved in, IMP PMID:8536311
- sty1 (mitogen-activated protein kinase Sty1): involved in, IMP (happens during cellular response to oxidative stress) PMID:12080074; IMP (happens during cellular response to osmotic stress) PMID:12080074
- pab1 (serine/threonine protein phosphatase PP2A regulatory subunit B-55 Pab1): involved in, IMP PMID:29079657
- git1 (C2 domain protein Git1): involved in, IMP PMID:16489217
- git3 (G-protein-coupled receptor Git3): involved in, IMP PMID:11014802
- sxa2 (serine carboxypeptidase Sxa2): involved in, IMP PMID:10792724; IMP (happens during response to pheromone triggering conjugation with cellular fusion; occurs in H minus) PMID:8861202
- cdc2 (cyclin-dependent protein kinase Cdk1/Cdc2): involved in, IMP PMID:18059475
- msa1 (RNA-binding protein Msa1): involved in, IMP PMID:15166138
- ppa2 (serine/threonine protein phosphatase PP2A catalytic subunit Ppa2): involved in, IMP PMID:29079657
- git5 (G protein beta subunit Git5): involved in, IMP PMID:11238401; IMP PMID:8804400
- sck2 (serine/threonine protein kinase S6K family Sck2): involved in, IGI with sck1 PMID:9560431; IEA
- gpa2 (heterotrimeric G protein alpha-2 subunit Gpa2): involved in, IMP PMID:11014802
- cig2 (G1/S-specific B-type cyclin Cig2): involved in, IMP PMID:7909513
- zfs1 (zinc finger protein): involved in, IGI with zfs1 PMID:29084823
- sck1 (serine/threonine protein kinase S6K family Sck1): involved in, IGI with pka1 PMID:9560431; IEA
- cyr1 (adenylate cyclase): involved in, IMP PMID:1863602; IMP PMID:8001162
- cap1 (adenylyl cyclase-associated protein Cap1): involved in, IMP PMID:1550959
- srk1 (MAPK-activated protein kinase Srk1): involved in, IMP (happens during cellular response to oxidative stress) PMID:12080074; IMP (happens during cellular response to osmotic stress) PMID:12080074
- tor2 (TORC1 serine/threonine protein kinase Tor2): involved in, IMP PMID:20634885; IMP PMID:29079657
- git11 (heterotrimeric G protein gamma subunit Git11): involved in, IMP PMID:11238401
- pat1 (serine/threonine protein kinase Ran1/Pat1): involved in, IMP PMID:2328719; IMP PMID:8001162; IMP PMID:8945514
- gaf1 (DNA-binding transcription factor, nutrient sensing, zf-GATA-type Gaf1): involved in, IMP (has input ste11) PMID:22900017
- gcn5 (SAGA complex histone acetyltransferase catalytic subunit Gcn5): involved in, IMP PMID:19056896; IGI with tor2 PMID:29079657

Further genes annotated to more specific terms (3):
mei3, mat1-Mi, mei2
